Organism: Rattus norvegicus
Source: Gene Ontology annotations
Aspect: biological process
Evidence codes: IEA electronic annotation; ISO sequence orthology

Genes annotated directly (4):
- Uqcrq (ubiquinol-cytochrome c reductase, complex III subunit VII): involved in, IEA; ISO
- Fgfr2 (fibroblast growth factor receptor 2): involved in, ISO
- Scyl2 (SCY1 like pseudokinase 2): involved in, ISO
- Ogdh (oxoglutarate dehydrogenase): involved in, IEA; ISO

Genes annotated directly: acts upstream of or within, ISO (6):
- Atg7 (autophagy related 7)
- Atp7a (ATPase copper transporting alpha)
- Dclk2 (doublecortin-like kinase 2)
- Dcx (doublecortin)
- Plxna3 (plexin A3)
- Slc4a10 (solute carrier family 4 member 10)

Further genes annotated to more specific terms (4):
- Adat3 (adenosine deaminase, tRNA-specific 3)
- Disc1 (DISC1 scaffold protein)
- Foxg1 (forkhead box G1)
- Zmiz1 (zinc finger, MIZ-type containing 1)

GO term: pyramidal neuron development
The progression of a pyramidal neuron from its initial formation to its mature state.
Identifier: GO:0021860
Parent terms: is a forebrain neuron development; part of pyramidal neuron differentiation
Child terms with annotated genes: pyramidal neuron migration to cerebral cortex (4)
